# Ras GTPase binding (GO:0017016)

Organism: Caenorhabditis elegans
Source: WormEnrichr library GO Molecular Function GeneRIF Predicted zscore
Set type: genes predicted for the term from their co-expression with genes already linked to it

Genes (200):
acy-1, aex-3, agr-1, ajm-1, alg-1, apl-1, ark-1, asd-2, atgp-1, B0198.3, B0353.1, bam-2, bug-1, C02B10.3, C11E4.6, C14A11.2, C24A8.6, C29H12.6, C35E7.4, camt-1, ccb-1, cdh-9, cdk-14, cdka-1, ceh-20,
ceh-6, cfi-1, chts-1, clip-1, cpna-5, csnk-1, ctbp-1, daf-19, daf-3, daf-5, ddr-1, ddr-2, dep-1, dip-2, dlg-1, dmd-6, dsh-1, dyc-1, dyn-1, efn-2, egl-19, egl-27, egl-30, egl-44, ephx-1,
exc-5, exc-7, F07C6.4, F10E7.9, F11D5.1, F25F8.1, F26F12.3, F28C1.3, F28E10.1, F32B5.7, F33G12.6, F42C5.9, F43B10.1, F45E1.1, F47G4.4, F53C3.5, F54C8.6, F54E4.3, F57A8.1, F57G12.1, fln-2, fmil-1, frm-3, frm-7, ftt-2,
gid-2, gogo-1, gpa-7, gpb-1, H10E21.5, hda-4, hif-1, hlb-1, hlh-30, ikb-1, inx-1, jac-1, jip-1, jmjd-3.1, jnk-1, jph-1, K02A6.3, K05F1.6, K09F5.6, K10C3.4, kin-2, kin-29, klc-2, ldb-1, let-526,
lgc-39, lin-14, lin-17, lin-59, lrch-1, M02E1.1, M03C11.1, madd-2, mapk-15, max-1, mig-10, mig-39, miz-1, ncam-1, ndrr-2, nhr-1, nhr-3, nlr-1, nrx-1, olrn-1, pac-1, pes-4, pitp-1, pkc-1, plc-1,
plx-2, pmk-3, pros-1, ptp-1, ptp-3, R03H10.2, R04E5.8, rgs-1, rgs-6, rho-1, rig-1, rig-3, rrc-1, sad-1, scd-1, sek-1, sem-4, set-19, shn-1, slo-1, sma-9, smp-1, snf-1, spc-1, spv-1,
stn-1, sup-12, sup-37, syd-1, syd-2, syd-9, syg-1, syg-2, T13H5.1, T14B1.1, T19C3.4, T28D6.4, tag-278, tax-6, tmem-184, toca-1, toe-4, tpa-1, ttbk-7, ttx-1, ttyh-1, unc-1, unc-10, unc-103, unc-115,
unc-16, unc-18, unc-2, unc-36, unc-43, unc-44, unc-53, unc-70, unc-73, unc-83, unc-9, vab-3, W03G11.4, W06H8.6, Y43F8C.3, Y54G2A.26, Y64G10A.7, Y97E10AR.1, Y97E10C.1, zag-1, ZC443.3, zfh-2, zfp-1, ZK287.1, zoo-1
